GOBP_PROTEIN_CATABOLIC_PROCESS_IN_THE_VACUOLE
Homo sapiens, MSigDB 2026.2.Hs, GO biological process

protein catabolic process in the vacuole

Exact source: GO:0007039

Members (28):
- ATP13A2 (ATPase cation transporting 13A2)
- CD81 (CD81 molecule)
- CLN3 (CLN3 lysosomal/endosomal transmembrane protein, battenin)
- CPA2 (carboxypeptidase A2)
- CST7 (cystatin F)
- CTSH (cathepsin H)
- GBA1 (glucosylceramidase beta 1)
- GGA3 (golgi associated, gamma adaptin ear containing, ARF binding protein 3)
- LAMP2 (lysosome associated membrane protein 2)
- LAPTM4B (lysosomal protein transmembrane 4 beta)
- LAPTM5 (lysosomal protein transmembrane 5)
- LDLR (low density lipoprotein receptor)
- LRP1 (LDL receptor related protein 1)
- LRP2 (LDL receptor related protein 2)
- MARCHF2 (membrane associated ring-CH-type finger 2)
- MGAT3 (beta-1,4-mannosyl-glycoprotein 4-beta-N-acetylglucosaminyltransferase)
- PLBD1 (phospholipase B domain containing 1)
- RNF128 (ring finger protein 128)
- SMURF1 (SMAD specific E3 ubiquitin protein ligase 1)
- SMURF2 (SMAD specific E3 ubiquitin protein ligase 2)
- SORL1 (sortilin related receptor 1)
- TCIRG1 (T cell immune regulator 1, ATPase H+ transporting V0 subunit a3)
- TPP1 (tripeptidyl peptidase 1)
- USP8 (ubiquitin specific peptidase 8)
- VMA12 (vacuolar ATPase assembly factor VMA12)
- VMA22 (vacuolar ATPase assembly factor VMA22)
- VPS13A (vacuolar protein sorting 13 homolog A)
- VPS35 (VPS35 retromer complex component)
